Gene set: TG(22:2(13Z,16Z)/18:3(9Z,12Z,15Z)/22:5(7Z,10Z,13Z,16Z,19Z))
Species: Homo sapiens
Database: Harmonizome dataset HMDB Metabolites of Enzymes
Link: http://www.hmdb.ca/metabolites/HMDB54578
Set type: metabolite
Association: protein-metabolite associations by manual literature curation
Measurement: association by literature curation

Genes (34):
- APOA1 (apolipoprotein A1)
- APOA4 (apolipoprotein A4)
- APOA5 (apolipoprotein A5)
- APOB (apolipoprotein B)
- APOC3 (apolipoprotein C3)
- APOE (apolipoprotein E)
- CD36 (CD36 molecule (CD36 blood group))
- CEL (carboxyl ester lipase)
- CES1 (carboxylesterase 1)
- CETP (cholesteryl ester transfer protein)
- CPT1A (carnitine palmitoyltransferase 1A)
- CPT1B (carnitine palmitoyltransferase 1B)
- CPT2 (carnitine palmitoyltransferase 2)
- DGAT1 (diacylglycerol O-acyltransferase 1)
- DGAT2 (diacylglycerol O-acyltransferase 2)
- LIPA (lipase A, lysosomal acid type)
- LIPC (lipase C, hepatic type)
- LIPE (lipase E, hormone sensitive type)
- LIPF (lipase F, gastric type)
- LIPG (lipase G, endothelial type)
- LPL (lipoprotein lipase)
- MGLL (monoglyceride lipase)
- MOGAT1 (monoacylglycerol O-acyltransferase 1)
- MOGAT2 (monoacylglycerol O-acyltransferase 2)
- MOGAT3 (monoacylglycerol O-acyltransferase 3)
- MTTP (microsomal triglyceride transfer protein)
- P4HB (prolyl 4-hydroxylase subunit beta)
- PLB1 (phospholipase B1)
- PNLIP (pancreatic lipase)
- PNLIPRP1 (pancreatic lipase related protein 1)
- PNLIPRP2 (pancreatic lipase related protein 2 (gene/pseudogene))
- PNPLA3 (patatin like domain 3, 1-acylglycerol-3-phosphate O-acyltransferase)
- PNPLA4 (patatin like domain 4, phospholipase and triacylglycerol lipase)
- SLC27A1 (solute carrier family 27 member 1)
